# PROSER2-AS1

Organism: Homo sapiens
Source: miEAA, NPInter mature

microRNAs (4):
hsa-miR-143-3p, hsa-miR-4770, hsa-miR-6088, hsa-miR-652-3p
